Organism: Homo sapiens
Source: Enrichr library Virus-Host PPI P-HIPSTer 2020
Set type: human proteins that interact, or are predicted to interact, with a virus or viral protein
Resource: http://phipster.org/

Genes (43):
CSNK2A1 EGFR LILRB2 YWHAG SQSTM1 SFN KIR3DS1 YWHAZ YWHAQ IGSF8 TRGV3 PILRB SUMO2 CTNNB1 ITGA4 HSP90AA1 VARS1 CD101 SRC CDK2 ELAVL1 CD8A RB1 CD8B IGSF3
RBL1 TARS1 YWHAE YWHAB FN1 STAT1 STAT3 YWHAH MPZL3 GRB2 ARHGEF4 GSK3B LILRB1 GPA33 MXRA8 BRCA1 STK25 ATM

Set: Human metapneumovirus fusion glycoprotein precursor (gene: F)
